TP63 (tumor protein p63) (part 2 of 5)
Homo sapiens, TFLink, small- and large-scale evidence

Targets, continued:
CTBS, CTC1, CTCF, CTCFL, CTDNEP1, CTDP1, CTDSP1, CTDSP2, CTDSPL, CTDSPL2, CTF1, CTH, CTHRC1, CTIF, CTNNA1, CTNNA2, CTNNAL1, CTNNB1, CTNNBIP1, CTNNBL1, CTNND1, CTNND2, CTNS, CTPS1, CTR9,
CTRB1, CTRB2, CTRC, CTRL, CTSA, CTSB, CTSC, CTSD, CTSE, CTSF, CTSH, CTSK, CTSL, CTSS, CTSV, CTSZ, CTTN, CTTNBP2, CTTNBP2NL, CTU1, CTU2, CTXN1, CTXN2, CTXN3, CTXND1,
CUBN, CUEDC1, CUEDC2, CUL1, CUL2, CUL3, CUL4A, CUL5, CUL7, CUL9, CUTA, CUTC, CUX1, CUX2, CWC15, CWC25, CWC27, CWF19L1, CWH43, CX3CL1, CX3CR1, CXADR, CXCL1, CXCL11, CXCL12,
CXCL13, CXCL14, CXCL16, CXCL2, CXCL6, CXCR1, CXCR2, CXCR4, CXCR6, CXorf38, CXorf58, CXXC1, CXXC4, CXXC5, CYB561, CYB561A3, CYB561D1, CYB561D2, CYB5A, CYB5D1, CYB5D2, CYB5R1, CYB5R2, CYB5R3, CYB5R4,
CYB5R5, CYBA, CYBC1, CYBRD1, CYC1, CYCS, CYFIP1, CYFIP2, CYGB, CYLD, CYP11A1, CYP11B1, CYP17A1, CYP19A1, CYP1A1, CYP1B1, CYP20A1, CYP24A1, CYP26A1, CYP26B1, CYP26C1, CYP27A1, CYP27B1, CYP27C1, CYP2B6,
CYP2D6, CYP2D7, CYP2E1, CYP2F1, CYP2J2, CYP2R1, CYP2S1, CYP2U1, CYP2W1, CYP39A1, CYP46A1, CYP4A11, CYP4B1, CYP4F11, CYP4F12, CYP4F2, CYP4F22, CYP4F3, CYP4F8, CYP4V2, CYP51A1, CYP7B1, CYREN, CYRIA, CYRIB,
CYSRT1, CYSTM1, CYTH1, CYTH2, CYTH3, CYTH4, CYTL1, CZIB, D2HGDH, DAAM1, DAAM2, DAB1, DAB2, DAB2IP, DACH1, DACT1, DACT2, DACT3, DAD1, DAG1, DAGLA, DAGLB, DALRD3, DAO, DAOA,
DAP, DAP3, DAPK1, DAPK2, DAPK3, DAPP1, DARS1, DARS2, DAW1, DAXX, DAZAP1, DAZAP2, DAZL, DBF4, DBF4B, DBI, DBN1, DBNDD1, DBNDD2, DBNL, DBP, DBR1, DBT, DBX1, DBX2,
DCAF1, DCAF10, DCAF11, DCAF12, DCAF13, DCAF15, DCAF16, DCAF17, DCAF4, DCAF4L2, DCAF5, DCAF6, DCAF7, DCAF8, DCAKD, DCBLD1, DCBLD2, DCDC2, DCDC2C, DCHS2, DCK, DCLK1, DCLK2, DCLK3, DCLRE1A,
DCLRE1B, DCLRE1C, DCN, DCP1A, DCP1B, DCP2, DCPH1, DCST2, DCSTAMP, DCT, DCTD, DCTN1, DCTN2, DCTN4, DCTN5, DCTPP1, DCUN1D1, DCUN1D2, DCUN1D3, DCUN1D4, DCUN1D5, DCXR, DDA1, DDAH1, DDAH2,
DDB1, DDB2, DDC, DDHD1, DDHD2, DDI1, DDI2, DDIAS, DDIT3, DDIT4, DDIT4L, DDN, DDOST, DDR1, DDR2, DDRGK1, DDX1, DDX10, DDX11, DDX17, DDX18, DDX19A, DDX19B, DDX20, DDX21,
DDX23, DDX24, DDX25, DDX27, DDX31, DDX39A, DDX39B, DDX3X, DDX3Y, DDX4, DDX41, DDX42, DDX43, DDX46, DDX47, DDX49, DDX5, DDX50, DDX51, DDX52, DDX54, DDX55, DDX56, DDX59, DDX6,
DDX60, DDX60L, DEAF1, DECR1, DECR2, DEDD, DEDD2, DEF6, DEF8, DEFB1, DEFB108B, DEFB124, DEFB135, DEGS1, DEGS2, DEK, DELE1, DELEC1, DENND10, DENND11, DENND1A, DENND1B, DENND1C, DENND2A, DENND2B,
DENND2C, DENND2D, DENND3, DENND4A, DENND4B, DENND4C, DENND5A, DENND5B, DENND6A, DENND6B, DENR, DEPDC1, DEPDC1B, DEPDC4, DEPDC5, DEPDC7, DEPP1, DEPTOR, DERA, DERL2, DERL3, DERPC, DES, DESI1, DESI2,
DET1, DEUP1, DEXI, DFFA, DFFB, DGAT1, DGAT2, DGAT2L6, DGCR2, DGCR6L, DGCR8, DGKA, DGKD, DGKE, DGKG, DGKH, DGKI, DGKQ, DGKZ, DGLUCY, DGUOK, DHCR24, DHCR7, DHDDS, DHDH,
DHFR, DHFR2, DHH, DHODH, DHPS, DHRS1, DHRS11, DHRS12, DHRS13, DHRS2, DHRS3, DHRS4, DHRS4L2, DHRS7, DHRS7B, DHRS7C, DHRSX, DHTKD1, DHX15, DHX16, DHX29, DHX30, DHX32, DHX33, DHX34,
DHX35, DHX36, DHX37, DHX38, DHX40, DHX57, DHX58, DHX8, DHX9, DIABLO, DIAPH1, DIAPH2, DIAPH3, DICER1, DIDO1, DIO1, DIO2, DIO3, DIP2A, DIP2B, DIP2C, DIPK1A, DIPK1B, DIPK1C, DIPK2A,
DIRAS1, DIRAS2, DIRC1, DIS3, DIS3L, DIS3L2, DISC1, DISP1, DISP2, DISP3, DIXDC1, DKC1, DKFZp434P228, DKK1, DKK2, DKK3, DKKL1, DLAT, DLC1, DLD, DLEC1, DLEU1, DLEU7, DLG1, DLG2,
DLG3, DLG4, DLG5, DLGAP1, DLGAP2, DLGAP3, DLGAP4, DLGAP5, DLK1, DLK2, DLL1, DLL3, DLL4, DLST, DLX1, DLX2, DLX3, DLX4, DLX5, DLX6, DMAC1, DMAC2, DMAC2L, DMAP1, DMBX1,
DMC1, DMGDH, DMKN, DMPK, DMRT1, DMRT2, DMRT3, DMRTA1, DMRTA2, DMRTC2, DMTF1, DMTN, DMWD, DMXL1, DMXL2, DNA2, DNAAF1, DNAAF10, DNAAF11, DNAAF19, DNAAF3, DNAAF4, DNAAF5, DNAAF6, DNAAF8,
DNAAF9, DNAH1, DNAH10, DNAH10OS, DNAH11, DNAH14, DNAH17, DNAH2, DNAH3, DNAH5, DNAH6, DNAH7, DNAH9, DNAI1, DNAI2, DNAI3, DNAI4, DNAI7, DNAJA1, DNAJA2, DNAJA3, DNAJA4, DNAJB1, DNAJB11, DNAJB12,
DNAJB14, DNAJB2, DNAJB4, DNAJB5, DNAJB6, DNAJB8, DNAJB9, DNAJC1, DNAJC10, DNAJC11, DNAJC13, DNAJC14, DNAJC16, DNAJC17, DNAJC18, DNAJC19, DNAJC2, DNAJC21, DNAJC22, DNAJC24, DNAJC25, DNAJC25-GNG10, DNAJC27, DNAJC3, DNAJC30,
DNAJC4, DNAJC5, DNAJC6, DNAJC7, DNAJC8, DNAJC9, DNAL1, DNALI1, DNASE1, DNASE1L1, DNASE1L2, DNASE1L3, DNASE2, DNER, DNHD1, DNLZ, DNM1, DNM1L, DNM2, DNM3, DNMBP, DNMT1, DNMT3A, DNMT3B, DNMT3L,
DNPEP, DNPH1, DNTTIP1, DNTTIP2, DOC2A, DOC2B, DOCK1, DOCK10, DOCK11, DOCK2, DOCK3, DOCK4, DOCK5, DOCK6, DOCK7, DOCK8, DOCK9, DOHH, DOK1, DOK2, DOK3, DOK4, DOK5, DOK6, DOK7,
DOLK, DOLPP1, DONSON, DOP1A, DOP1B, DORIP1, DOT1L, DPAGT1, DPCD, DPEP1, DPEP2, DPEP2NB, DPEP3, DPF1, DPF2, DPF3, DPH1, DPH2, DPH3, DPH5, DPH6, DPH7, DPM1, DPM2, DPM3,
DPP10, DPP3, DPP4, DPP6, DPP7, DPP8, DPP9, DPPA2, DPPA3, DPY19L1, DPY19L2, DPY19L3, DPY19L4, DPY30, DPYD, DPYS, DPYSL2, DPYSL3, DPYSL4, DPYSL5, DQX1, DR1, DRAM1, DRAM2, DRAP1,
DRAXIN, DRC1, DRC10, DRC11, DRC11L, DRC12, DRC2, DRC3, DRC4, DRC5, DRC7, DRC8, DRC9, DRD1, DRD2, DRD4, DRD5, DRG1, DRG2, DRGX, DROSHA, DRP2, DSC2, DSC3, DSCAM,
DSCAML1, DSCC1, DSE, DSEL, DSG1, DSG2, DSN1, DSP, DST, DSTN, DSTYK, DTD1, DTD2, DTHD1, DTL, DTNA, DTNB, DTNBP1, DTWD1, DTWD2, DTX1, DTX2, DTX3L, DTX4, DTYMK,
DUOX1, DUOX2, DUOXA1, DUOXA2, DUS1L, DUS2, DUS3L, DUS4L, DUSP1, DUSP10, DUSP11, DUSP12, DUSP13B, DUSP14, DUSP15, DUSP16, DUSP18, DUSP19, DUSP2, DUSP22, DUSP23, DUSP26, DUSP28, DUSP3, DUSP4,
DUSP5, DUSP6, DUSP7, DUSP8, DUSP9, DUT, DVL1, DVL2, DVL3, DXO, DYDC1, DYM, DYNC1H1, DYNC1I1, DYNC1I2, DYNC1LI1, DYNC1LI2, DYNC2H1, DYNC2I1, DYNC2I2, DYNC2LI1, DYNLL1, DYNLRB1, DYNLRB2, DYNLT1,
DYNLT2, DYNLT2B, DYNLT3, DYNLT4, DYRK1A, DYRK1B, DYRK2, DYRK3, DYRK4, DYSF, DZANK1, DZIP1, DZIP1L, DZIP3, E2F1, E2F2, E2F3, E2F4, E2F5, E2F6, E2F7, E2F8, E4F1, EAF2, EAPP,
EARS2, EBAG9, EBF1, EBF2, EBF3, EBF4, EBI3, EBNA1BP2, EBP, EBPL, ECD, ECE1, ECE2, ECEL1, ECH1, ECHDC1, ECHDC2, ECHDC3, ECHS1, ECI1, ECI2, ECM1, ECPAS, ECRG4, ECSIT,
ECT2, ECT2L, EDA, EDA2R, EDAR, EDARADD, EDC4, EDDM13, EDEM1, EDEM2, EDEM3, EDF1, EDIL3, EDN1, EDN2, EDN3, EDNRA, EDRF1, EEA1, EED, EEF1A1, EEF1A2, EEF1AKMT1, EEF1AKMT2, EEF1AKMT3,
EEF1AKMT4, EEF1AKMT4-ECE2, EEF1B2, EEF1D, EEF1E1, EEF1E1-BLOC1S5, EEF1G, EEF2, EEF2K, EEF2KMT, EEFSEC, EEIG1, EEIG2, EEPD1, EFCAB10, EFCAB11, EFCAB12, EFCAB13, EFCAB14, EFCAB3, EFCAB5, EFCAB6, EFCAB7, EFCAB8, EFCC1,
EFEMP1, EFEMP2, EFHB, EFHC1, EFHC2, EFHD1, EFHD2, EFL1, EFNA1, EFNA2, EFNA3, EFNA4, EFNA5, EFNB2, EFNB3, EFR3A, EFR3B, EFS, EFTUD2, EGF, EGFL7, EGFL8, EGFLAM, EGFR, EGLN1,
EGLN2, EGR1, EGR2, EGR3, EGR4, EHBP1, EHBP1L1, EHD1, EHD2, EHD3, EHD4, EHF, EHHADH, EHMT1, EHMT2, EI24, EID1, EID2B, EID3, EIF1, EIF1AD, EIF1AX, EIF1B, EIF2A, EIF2AK1,
EIF2AK2, EIF2AK3, EIF2AK4, EIF2B1, EIF2B2, EIF2B3, EIF2B4, EIF2B5, EIF2D, EIF2S1, EIF2S2, EIF2S3, EIF3A, EIF3B, EIF3D, EIF3E, EIF3F, EIF3G, EIF3H, EIF3I, EIF3J, EIF3K, EIF3L, EIF3M, EIF4A1,
EIF4A2, EIF4A3, EIF4B, EIF4E, EIF4E1B, EIF4E2, EIF4E3, EIF4EBP1, EIF4EBP2, EIF4EBP3, EIF4ENIF1, EIF4G1, EIF4G2, EIF4G3, EIF4H, EIF5, EIF5A, EIF5A2, EIF5B, EIF6, EIPR1, ELAC1, ELAC2, ELANE, ELAPOR1,
ELAPOR2, ELAVL1, ELAVL2, ELAVL3, ELF1, ELF2, ELF3, ELF4, ELFN1, ELFN2, ELK1, ELK3, ELK4, ELL, ELL2, ELL3, ELMO1, ELMO2, ELMO3, ELMOD1, ELMOD2, ELMOD3, ELN, ELOA, ELOA2,
ELOB, ELOC, ELOF1, ELOVL1, ELOVL2, ELOVL3, ELOVL4, ELOVL6, ELOVL7, ELP1, ELP2, ELP3, ELP4, ELP5, ELP6, ELSPBP1, EMB, EMC1, EMC10, EMC2, EMC3, EMC4, EMC6, EMC7, EMC8,
EMC9, EMD, EME1, EME2, EMG1, EMID1, EMILIN1, EMILIN2, EMILIN3, EML1, EML2, EML3, EML4, EML5, EML6, EMP1, EMP2, EMP3, EMSY, EMX1, EMX2, EN1, EN2, ENAH, ENC1,
ENDOD1, ENDOG, ENDOV, ENG, ENGASE, ENHO, ENKD1, ENKUR, ENO1, ENO2, ENO3, ENO4, ENOPH1, ENOSF1, ENOX1, ENPEP, ENPP1, ENPP2, ENPP3, ENPP5, ENPP6, ENPP7, ENSA, ENTHD1, ENTPD2,
ENTPD3, ENTPD4, ENTPD5, ENTPD6, ENTPD7, ENTPD8, ENTR1, ENTREP1, ENTREP2, ENTREP3, ENY2, EOGT, EOLA1, EOLA2, EOMES, EP300, EP400, EP400P1, EPAS1, EPB41, EPB41L1, EPB41L2, EPB41L3, EPB41L4A, EPB41L4B,
EPB41L5, EPB42, EPC1, EPC2, EPCAM, EPCIP, EPDR1, EPG5, EPGN, EPHA1, EPHA10, EPHA2, EPHA4, EPHA5, EPHA6, EPHA7, EPHA8, EPHB1, EPHB2, EPHB3, EPHB4, EPHB6, EPHX1, EPHX2, EPHX3,
EPHX4, EPM2A, EPM2AIP1, EPN1, EPN2, EPN3, EPOR, EPPIN, EPPK1, EPRS1, EPS15, EPS15L1, EPS8, EPS8L1, EPS8L2, EPS8L3, EPSTI1, EPX, ERAL1, ERAP1, ERAP2, ERAS, ERBB2, ERBB3, ERBB4,
ERBIN, ERC1, ERC2, ERCC1, ERCC2, ERCC3, ERCC4, ERCC5, ERCC6, ERCC6L, ERCC6L2, ERCC8, EREG, ERF, ERFE, ERFL, ERG, ERG28, ERGIC1, ERGIC2, ERGIC3, ERH, ERI1, ERI2, ERI3,
ERICH1, ERICH3, ERICH4, ERICH5, ERICH6, ERICH6B, ERLEC1, ERLIN1, ERLIN2, ERLN, ERMAP, ERMARD, ERMP1, ERN1, ERN2, ERO1A, ERO1B, ERP27, ERP29, ERP44, ERRFI1, ERV3-1, ERVK3-1, ERVMER34-1, ERVV-2,
ESAM, ESCO1, ESCO2, ESD, ESF1, ESPL1, ESPN, ESPNL, ESR1, ESR2, ESRP1, ESRP2, ESRRA, ESRRB, ESRRG, ESS2, ESYT1, ESYT2, ESYT3, ETAA1, ETF1, ETFA, ETFB, ETFBKMT, ETFDH,
ETFRF1, ETHE1, ETNK1, ETNK2, ETNPPL, ETS1, ETS2, ETV1, ETV2, ETV3, ETV3L, ETV4, ETV5, ETV6, ETV7, EVA1A, EVA1B, EVA1C, EVC, EVC2, EVI2A, EVI5, EVI5L, EVL, EVPL,
EVPLL, EVX1, EVX2, EWSR1, EXD1, EXD2, EXD3, EXO1, EXO5, EXOC1, EXOC1L, EXOC2, EXOC3, EXOC3L1, EXOC3L2, EXOC3L4, EXOC5, EXOC6, EXOC6B, EXOC7, EXOC8, EXOG, EXOSC1, EXOSC10, EXOSC3,
EXOSC4, EXOSC5, EXOSC6, EXOSC7, EXOSC8, EXOSC9, EXPH5, EXT1, EXT2, EXTL1, EXTL2, EXTL3, EYA1, EYA3, EYA4, EYS, EZH1, EZH2, EZHIP, EZR, F10, F11R, F12, F13A1, F2,
F2R, F2RL1, F2RL2, F3, F7, F8, F8A1, FA2H, FAABTP, FAAH, FAAP100, FAAP20, FAAP24, FABP3, FABP5, FABP6, FADD, FADS1, FADS2, FADS3, FADS6, FAF1, FAF2, FAH, FAHD1,
FAHD2A, FAIM, FAIM2, FAM106A, FAM107A, FAM107B, FAM110A, FAM110B, FAM110C, FAM110D, FAM111A, FAM111B, FAM114A1, FAM114A2, FAM117A, FAM117B, FAM120A, FAM120A2P, FAM120AOS, FAM120B, FAM120C, FAM124A, FAM124B, FAM131A, FAM131B,
FAM131C, FAM133B, FAM135A, FAM13A, FAM13B, FAM13C, FAM149A, FAM149B1, FAM151A, FAM151B, FAM156A, FAM161A, FAM161B, FAM162A, FAM162B, FAM163A, FAM163B, FAM167A, FAM167B, FAM168A, FAM168B, FAM169A, FAM171A1, FAM171B, FAM174B,
FAM174C, FAM177A1, FAM177B, FAM178B, FAM180B, FAM181A, FAM182B, FAM184A, FAM184B, FAM185A, FAM186A, FAM186B, FAM187A, FAM193A, FAM193B, FAM194C, FAM199X, FAM204A, FAM20A, FAM20B, FAM20C, FAM216A, FAM217A, FAM217B, FAM218A,
FAM219A, FAM219B, FAM220A, FAM221A, FAM221B, FAM222A, FAM222B, FAM227A, FAM227B, FAM228A, FAM228B, FAM229A, FAM229B, FAM234A, FAM234B, FAM237A, FAM237B, FAM240C, FAM241A, FAM241B, FAM24B, FAM25A, FAM25C, FAM25G, FAM32A,
FAM3A, FAM3B, FAM3C, FAM3D, FAM43A, FAM43B, FAM47E, FAM50A, FAM50B, FAM53A, FAM53B, FAM53C, FAM76A, FAM76B, FAM78A, FAM78B, FAM81A, FAM81B, FAM86B1, FAM86C1P, FAM89A, FAM89B, FAM8A1, FAM90A1, FAM91A1,
FAM9B, FAM9C, FAN1, FANCA, FANCB, FANCC, FANCD2, FANCD2OS, FANCE, FANCG, FANCI, FANCL, FANCM, FANK1, FAP, FAR1, FAR2, FARP1, FARP2, FARS2, FARSA, FAS, FASLG, FASN, FASTK,
FASTKD1, FASTKD2, FASTKD3, FASTKD4, FAT1, FAT2, FAT3, FAT4, FAU, FAXC, FAXDC2, FBF1, FBH1, FBL, FBLIM1, FBLL1, FBLN1, FBLN2, FBLN5, FBLN7, FBN1, FBN2, FBN3, FBP2, FBRS,
FBRSL1, FBXL12, FBXL13, FBXL14, FBXL15, FBXL16, FBXL17, FBXL18, FBXL19, FBXL2, FBXL20, FBXL22, FBXL3, FBXL4, FBXL5, FBXL6, FBXL7, FBXL8, FBXL9P, FBXO10, FBXO11, FBXO15, FBXO16, FBXO17, FBXO2,
FBXO21, FBXO22, FBXO24, FBXO25, FBXO27, FBXO28, FBXO3, FBXO30, FBXO31, FBXO32, FBXO33, FBXO34, FBXO36, FBXO38, FBXO39, FBXO4, FBXO41, FBXO42, FBXO43, FBXO44, FBXO45, FBXO46, FBXO48, FBXO5, FBXO6,
FBXO7, FBXO8, FBXO9, FBXW11, FBXW2, FBXW5, FBXW7, FBXW8, FBXW9, FCAR, FCER2, FCGR2A, FCGRT, FCHO1, FCHO2, FCHSD1, FCHSD2, FCMR, FCN1, FCN2, FCRL1, FCRL6, FCRLA, FCRLB, FCSK,
FDFT1, FDPS, FDX1, FDX2, FDXACB1, FDXR, FECH, FEM1A, FEM1B, FEM1C, FEN1, FER, FER1L5, FERMT1, FERMT2, FERMT3, FERRY3, FES, FETUB, FEV, FEZ1, FEZ2, FEZF1, FEZF2, FFAR2,
FFAR4, FGD2, FGD3, FGD4, FGD5, FGD6, FGF1, FGF10, FGF11, FGF12, FGF13, FGF14, FGF16, FGF17, FGF18, FGF2, FGF20, FGF22, FGF3, FGF4, FGF5, FGF6, FGF7, FGF8, FGF9,
FGFBP1, FGFBP2, FGFR1, FGFR1OP2, FGFR2, FGFR3, FGFR4, FGFRL1, FGGY, FGL1, FGR, FH, FHAD1, FHDC1, FHIP1A, FHIP1B, FHIP2A, FHIP2B, FHIT, FHL1, FHL2, FHL3, FHOD1, FHOD3, FIBCD1,
FIBIN, FIBP, FICD, FIG4, FIGN, FIGNL1, FIGNL2, FILIP1, FILIP1L, FIMP1, FIP1L1, FIRRM, FIS1, FITM1, FITM2, FIZ1, FJX1, FKBP10, FKBP11, FKBP14, FKBP15, FKBP1A, FKBP1B, FKBP2, FKBP3,
FKBP4, FKBP5, FKBP6, FKBP7, FKBP8, FKBP9, FKBPL, FKRP, FKSG49, FKSG54, FKTN, FLACC1, FLAD1, FLCN, FLG, FLI1, FLII, FLJ20019, FLNA, FLNB, FLNC, FLOT1, FLOT2, FLRT2, FLRT3,
FLT1, FLT3, FLT3LG, FLT4, FLVCR1, FLVCR2, FLYWCH1, FLYWCH2, FMC1, FMN1, FMN2, FMNL1, FMNL2, FMNL3, FMO1, FMO2, FMO4, FMO5, FMOD, FMR1, FMR1NB, FN1, FN3K, FN3KRP, FNBP1,
FNBP1L, FNBP4, FNDC1, FNDC10, FNDC11, FNDC3A, FNDC3B, FNDC4, FNDC5, FNDC7, FNDC8, FNIP1, FNIP2, FNTA, FNTB, FOCAD, FOLR1, FOLR3, FOS, FOSB, FOSL1, FOSL2, FOXA1, FOXA2, FOXA3,
FOXB2, FOXC1, FOXC2, FOXD1, FOXD2, FOXD3, FOXF1, FOXF2, FOXG1, FOXH1, FOXI1, FOXI2, FOXI3, FOXJ1, FOXJ2, FOXJ3, FOXK1, FOXK2, FOXL1, FOXL2, FOXL2NB, FOXL3, FOXM1, FOXN1, FOXN2,
FOXN3, FOXN4, FOXO1, FOXO3, FOXO4, FOXO6, FOXP1, FOXP2, FOXP4, FOXQ1, FOXRED1, FOXRED2, FOXS1, FPGS, FPGT, FRA10AC1, FRAS1, FRAT1, FRAT2, FREM3, FREY1, FRG1, FRK, FRMD1, FRMD3,
FRMD4A, FRMD4B, FRMD5, FRMD6, FRMD8, FRMPD1, FRMPD2, FRRS1, FRS2, FRS3, FRY, FRYL, FRZB, FSAF1, FSBP, FSCN1, FSCN2, FSCN3, FSD1, FSD1L, FSIP1, FSIP2, FST, FSTL1, FSTL3,
FSTL4, FSTL5, FTCD, FTCDNL1, FTH1, FTL, FTMT, FTO, FTSJ1, FTSJ3, FUBP1, FUBP3, FUCA1, FUCA2, FUNDC1, FUNDC2, FUOM, FURIN, FUS, FUT1, FUT6, FUT7, FUT8, FUT9, FUZ,
FXN, FXR1, FXR2, FXYD1, FXYD2, FXYD3, FXYD5, FXYD6, FXYD7, FYB1, FYB2, FYCO1, FYN, FYTTD1, FZD1, FZD10, FZD2, FZD3, FZD4, FZD5, FZD6, FZD7, FZD8, FZD9, FZR1,
G2E3, G3BP1, G3BP2, G6PC3, G6PD, GAA, GAB1, GAB2, GAB4, GABARAP, GABARAPL1, GABARAPL2, GABBR1, GABBR2, GABPA, GABPB1, GABPB2, GABRA1, GABRA4, GABRA5, GABRB1, GABRB3, GABRD, GABRE, GABRG3,
GABRP, GABRQ, GABRR1, GAD1, GAD2, GADD45A, GADD45B, GADD45G, GADD45GIP1, GADL1, GAK, GAL, GAL3ST1, GAL3ST2, GAL3ST3, GAL3ST4, GALC, GALE, GALK1, GALK2, GALM, GALNS, GALNT1, GALNT10, GALNT11,
GALNT12, GALNT13, GALNT14, GALNT15, GALNT16, GALNT18, GALNT2, GALNT3, GALNT4, GALNT5, GALNT6, GALNT7, GALNT8, GALNT9, GALR1, GALR2, GALT, GAMT, GAN, GANAB, GANC, GAP43, GAPDH, GAPVD1, GAR1,
GAREM1, GAREM2, GARIN1B, GARIN5A, GARIN5B, GARIN6, GARNL3, GARRE1, GARS1, GART, GAS1, GAS2, GAS2L1, GAS2L3, GAS6, GAS7, GASK1A, GASK1B, GATA2, GATA3, GATA4, GATA5, GATA6, GATAD1, GATAD2A,
GATAD2B, GATB, GATC, GATD1, GATM, GBA1, GBA2, GBE1, GBF1, GBGT1, GBP5, GBP6, GBX1, GBX2, GCA, GCAT, GCC1, GCC2, GCDH, GCFC2, GCGR, GCH1, GCHFR, GCK, GCKR,
GCLC, GCLM, GCM1, GCM2, GCN1, GCNA, GCNT1, GCNT2, GCNT3, GCSAM, GCSAML, GCSH, GDA, GDAP1, GDAP2, GDE1, GDF1, GDF10, GDF11, GDF15, GDF2, GDF5, GDF6, GDF7, GDF9,
GDI1, GDI2, GDNF, GDPD1, GDPD3, GDPD4, GDPD5, GDPGP1, GEM, GEMIN2, GEMIN4, GEMIN5, GEMIN6, GEMIN7, GEMIN8, GEN1, GET1, GET3, GET4, GFAP, GFER, GFI1, GFI1B, GFM1, GFM2,
GFOD1, GFOD2, GFPT1, GFPT2, GFRA1, GFRA2, GFUS, GFY, GGA1, GGA2, GGA3, GGACT, GGCT, GGCX, GGH, GGN, GGNBP2, GGPS1, GGT1, GGT5, GGT6, GGT7, GGTLC2, GH1, GH2,
GHDC, GHR, GHRHR, GHRL, GHSR, GID4, GID8, GIGYF1, GIGYF2, GIMAP7, GIN1, GINM1, GINS1, GINS2, GINS3, GINS4, GIPC1, GIPC2, GIPR, GIT1, GIT2, GJA1, GJA3, GJA4, GJA5,
GJB1, GJB2, GJB3, GJB4, GJB5, GJB6, GJC1, GJC2, GJC3, GJD2, GJD3, GK, GK5, GKAP1, GKN1, GLA, GLB1, GLB1L, GLB1L2, GLB1L3, GLCCI1, GLCE, GLDC, GLDN, GLE1,
GLG1, GLI1, GLI2, GLI3, GLI4, GLIPR1, GLIPR1L1, GLIPR1L2, GLIPR2, GLIS1, GLIS2, GLIS3, GLMN, GLMP, GLO1, GLOD4, GLP2R, GLRA1, GLRB, GLRX, GLRX2, GLRX3, GLRX5, GLS, GLS2,
GLT1D1, GLT8D1, GLT8D2, GLTP, GLUD1, GLUL, GLYATL1, GLYATL2, GLYCTK, GLYR1, GM2A, GMCL1, GMDS, GMEB1, GMEB2, GMFB, GMFG, GMIP, GML, GMNC, GMNN, GMPPA, GMPPB, GMPR, GMPR2,
GMPS, GNA11, GNA12, GNA13, GNA14, GNA15, GNAI1, GNAI2, GNAI3, GNAL, GNAO1, GNAQ, GNAS, GNAT1, GNAT2, GNAZ, GNB1, GNB1L, GNB2, GNB3, GNB4, GNB5, GNE, GNG12, GNG13,
GNG14, GNG2, GNG3, GNG4, GNG5, GNG7, GNG8, GNGT1, GNGT2, GNL1, GNL2, GNL3, GNL3L, GNLY, GNMT, GNPAT, GNPDA1, GNPNAT1, GNPTAB, GNPTG, GNS, GOLGA1, GOLGA2, GOLGA3, GOLGA4,
GOLGA5, GOLGA7, GOLGA7B, GOLGA8A, GOLGA8B, GOLGB1, GOLIM4, GOLM1, GOLM2, GOLPH3, GOLPH3L, GOLT1A, GON4L, GON7, GOPC, GORAB, GORASP1, GORASP2, GOSR1, GOSR2, GOT1, GOT2, GP1BB, GPA33, GPAA1,
GPALPP1, GPAM, GPANK1, GPAT3, GPAT4, GPATCH1, GPATCH11, GPATCH2L, GPATCH3, GPATCH4, GPATCH8, GPBAR1, GPBP1, GPBP1L1, GPC1, GPC2, GPC3, GPC4, GPC5, GPC6, GPCPD1, GPD1L, GPD2, GPER1, GPHA2,
GPHB5, GPHN, GPHRB, GPI, GPIHBP1, GPKOW, GPLD1, GPM6A, GPM6B, GPN1, GPN2, GPN3, GPNMB, GPR107, GPR108, GPR12, GPR132, GPR137, GPR137B, GPR137C, GPR139, GPR141, GPR142, GPR143, GPR146,
GPR148, GPR152, GPR153, GPR155, GPR156, GPR157, GPR158, GPR15LG, GPR160, GPR161, GPR162, GPR17, GPR173, GPR174, GPR176, GPR180, GPR183, GPR19, GPR20, GPR21, GPR22, GPR25, GPR26, GPR27, GPR3,
GPR33, GPR35, GPR37, GPR37L1, GPR39, GPR55, GPR6, GPR61, GPR63, GPR68, GPR75, GPR78, GPR83, GPR85, GPR87, GPR88, GPRASP1, GPRASP2, GPRC5A, GPRC5B, GPRC5C, GPRC6A, GPRIN1, GPRIN2, GPRIN3,
GPS1, GPS2, GPSM1, GPSM2, GPSM3, GPT, GPT2, GPX1, GPX2, GPX3, GPX4, GPX7, GPX8, GRAMD1A, GRAMD1B, GRAMD1C, GRAMD2A, GRAMD2B, GRAMD4, GRAP2, GRB10, GRB2, GRB7, GREB1, GREB1L,
GREM1, GREP1, GRHL1, GRHL2, GRHL3, GRHPR, GRIA1, GRIA2, GRIA3, GRIA4, GRID1, GRID2, GRID2IP, GRIFIN, GRIK3, GRIK4, GRIK5, GRIN1, GRIN2A, GRIN2B, GRIN2C, GRIN2D, GRIN3A, GRIN3B, GRINA,
GRIP1, GRIP2, GRIPAP1, GRK1, GRK2, GRK3, GRK4, GRK5, GRK6, GRK7, GRM1, GRM2, GRM4, GRM6, GRM7, GRM8, GRN, GRP, GRPEL1, GRPEL2, GRPR, GRSF1, GRTP1, GRWD1, GRXCR2,
GSAP, GSC, GSC2, GSDMA, GSDMB, GSDMC, GSDMD, GSDME, GSE1, GSG1, GSG1L, GSK3A, GSK3B, GSKIP, GSN, GSPT1, GSR, GSS, GSTA4, GSTCD, GSTK1, GSTM1, GSTM2, GSTM3, GSTM4,
GSTM5, GSTO2, GSTP1, GSTZ1, GSX1, GSX2, GTF2A1, GTF2A2, GTF2B, GTF2E1, GTF2E2, GTF2F1, GTF2F2, GTF2H1, GTF2H2C, GTF2H3, GTF2H4, GTF2H5, GTF2I, GTF2IRD1, GTF3A, GTF3C1, GTF3C2, GTF3C3, GTF3C4,
GTF3C5, GTF3C6, GTPBP1, GTPBP10, GTPBP2, GTPBP3, GTPBP4, GTPBP6, GTPBP8, GTSE1, GTSF1, GUCA2A, GUCA2B, GUCD1, GUCY1A1, GUCY1A2, GUCY2D, GUF1, GUK1, GULP1, GUSB, GVQW3, GXYLT1, GXYLT2, GYG1,
GYG2, GYPC, GYS1, GZF1, GZMM, H1-0, H1-1, H1-10, H1-2, H1-4, H1-5, H1-6, H1-8, H2AC11, H2AC12, H2AC14, H2AC18, H2AC20, H2AC21, H2AC25, H2AC4, H2AC7, H2AJ, H2AX, H2AZ1,
H2AZ2, H2BC11, H2BC12, H2BC13, H2BC17, H2BC21, H2BC26, H2BC3, H2BC4, H2BC5, H2BC9, H3-3A, H3-4, H3-5, H3C1, H4C1, H4C7, H6PD, HAAO, HABP2, HABP4, HACD1, HACD2, HACD3, HACD4,
HACE1, HACL1, HACL2, HADH, HADHA, HADHB, HAGH, HAGHL, HAL, HAMP, HAND2, HAP1, HAPLN1, HAPLN3, HAPLN4, HAPSTR1, HARBI1, HARS1, HARS2, HAS1, HAS3, HASPIN, HAT1, HAUS1, HAUS2,
HAUS3, HAUS4, HAUS5, HAUS6, HAUS7, HAUS8, HAVCR1, HAVCR2, HAX1, HBB, HBD, HBEGF, HBG2, HBM, HBP1, HBQ1, HBS1L, HCAR2, HCAR3, HCCS, HCFC1, HCFC1R1, HCFC2, HCLS1, HCN1,
HCN2, HCN4, HCRT, HCRTR1, HCRTR2, HCST, HDAC1, HDAC10, HDAC11, HDAC2, HDAC3, HDAC4, HDAC5, HDAC6, HDAC7, HDAC8, HDAC9, HDC, HDDC2, HDDC3, HDGF, HDGFL1, HDGFL2, HDGFL3, HDHD2,
HDHD3, HDHD5, HDIP1, HDLBP, HDX, HEATR1, HEATR3, HEATR4, HEATR5A, HEATR6, HEATR9, HEBP1, HEBP2, HECA, HECTD1, HECTD2, HECTD3, HECTD4, HECW1, HECW2, HEG1, HELB, HELLS, HELQ, HELZ,
HELZ2, HEMK1, HEMK2, HENMT1, HEPACAM, HEPACAM2, HEPHL1, HERC1, HERC2, HERC3, HERC4, HERC5, HERC6, HERPUD1, HERPUD2, HES1, HES2, HES3, HES4, HES5, HES6, HES7, HESX1, HEXA, HEXB,
HEXD, HEXIM1, HEXIM2, HEY1, HEY2, HEYL, HFM1, HGD, HGF, HGFAC, HGH1, HGS, HGSNAT, HHAT, HHATL, HHEX, HHIP, HHIPL1, HHLA2, HIBADH, HIBCH, HIC1, HID1, HIF1A, HIF1AN,
HIF3A, HIGD1A, HIGD2A, HIGD2B, HIKESHI, HILPDA, HINFP, HINT1, HINT2, HINT3, HIP1, HIP1R, HIPK1, HIPK2, HIPK3, HIRA, HIRIP3, HIVEP1, HIVEP2, HIVEP3, HJURP, HJV, HK1, HK2, HK3,
HKDC1, HLA-B, HLA-C, HLA-DMA, HLA-DOA, HLA-DOB, HLA-DPA1, HLA-DPB1, HLA-F, HLA-G, HLCS, HLF, HLTF, HLX, HM13, HMBOX1, HMBS, HMCES, HMCN1, HMCN2, HMG20A, HMG20B, HMGA1, HMGA2, HMGB1,
HMGB2, HMGB3, HMGCL, HMGCR, HMGCS1, HMGCS2, HMGN1, HMGN2, HMGN3, HMGN4, HMGN5, HMGXB3, HMGXB4, HMMR, HMOX1, HMOX2, HMSD, HMX1, HMX2, HNF1A, HNF4A, HNF4G, HNRNPA0, HNRNPA1, HNRNPA1L3,
HNRNPA2B1, HNRNPA3, HNRNPAB, HNRNPC, HNRNPD, HNRNPDL, HNRNPF, HNRNPH1, HNRNPH3, HNRNPK, HNRNPL, HNRNPLL, HNRNPM, HNRNPR, HNRNPU, HNRNPUL1, HNRNPUL2, HNRNPUL2-BSCL2, HOATZ, HOGA1, HOMER1, HOMER2, HOMER3, HOMEZ, HOOK1,
HOOK2, HOOK3, HOPX, HORMAD2, HOXA1, HOXA10, HOXA11, HOXA13, HOXA2, HOXA3, HOXA4, HOXA5, HOXA6, HOXA7, HOXA9, HOXB2, HOXB3, HOXB4, HOXB5, HOXB6, HOXB7, HOXB8, HOXB9, HOXC10, HOXC12,
HOXC13, HOXC4, HOXC5, HOXC6, HOXC9, HOXD1, HOXD10, HOXD11, HOXD12, HOXD13, HOXD3, HOXD4, HOXD8, HOXD9, HP1BP3, HPCA, HPCAL1, HPCAL4, HPD, HPF1, HPGD, HPN, HPRT1, HPS1, HPS3,
HPS4, HPS5, HPS6, HPSE, HPX, HR, HRAS, HRC, HRCT1, HRH1, HRH3, HRK, HROB, HS1BP3, HS2ST1, HS3ST1, HS3ST2, HS3ST3A1, HS3ST3B1, HS3ST4, HS3ST5, HS6ST1, HS6ST2, HS6ST3, HSBP1,
HSBP1L1, HSCB, HSD11B1, HSD11B1L, HSD11B2, HSD17B1, HSD17B10, HSD17B11, HSD17B12, HSD17B14, HSD17B2, HSD17B3, HSD17B4, HSD17B6, HSD17B7, HSD17B8, HSD3B1, HSD3B7, HSDL1, HSDL2, HSF1, HSF2, HSF2BP, HSF4, HSF5,
HSH2D, HSP90AA1, HSP90AB1, HSP90B1, HSPA12A, HSPA12B, HSPA14, HSPA1A, HSPA1B, HSPA1L, HSPA2, HSPA4, HSPA4L, HSPA5, HSPA6, HSPA8, HSPA9, HSPB1, HSPB2, HSPB2-C11orf52, HSPB3, HSPB6, HSPB7, HSPB8, HSPB9,
HSPBAP1, HSPBP1, HSPD1, HSPE1, HSPE1-MOB4, HSPG2, HSPH1, HTATIP2, HTATSF1, HTD2, HTR1A, HTR1B, HTR1D, HTR2A, HTR3A, HTR3C, HTR4, HTR5A, HTR6, HTR7, HTRA1, HTRA2, HTRA3, HTT, HUNK,
HUS1, HUS1B, HVCN1, HYAL1, HYAL2, HYAL3, HYCC1, HYCC2, HYDIN, HYI, HYLS1, HYOU1, HYPK, IAH1, IARS1, IARS2, IBA57, IBTK, ICA1, ICA1L, ICAM1, ICAM2, ICAM3, ICAM4, ICAM5,
ICE1, ICE2, ICMT, ID1, ID2, ID3, ID4, IDE, IDH1, IDH2, IDH3A, IDH3B, IDH3G, IDI1, IDNK, IDS, IDUA, IER2, IER3, IER3IP1, IER5, IER5L, IFFO1, IFFO2, IFI16,
IFI27, IFI27L1, IFI27L2, IFI30, IFI35, IFI44L, IFI6, IFIT1, IFIT2, IFIT3, IFIT5, IFITM1, IFITM10, IFITM2, IFNA14, IFNAR1, IFNAR2, IFNGR1, IFNGR2, IFNL1, IFNLR1, IFRD1, IFRD2, IFT122, IFT140,
IFT172, IFT20, IFT22, IFT25, IFT27, IFT38, IFT43, IFT46, IFT52, IFT54, IFT56, IFT57, IFT70A, IFT70B, IFT74, IFT80, IFT81, IFT88, IFTAP, IGBP1, IGDCC3, IGDCC4, IGF1, IGF1R, IGF2,
IGF2BP1, IGF2BP2, IGF2BP3, IGF2R, IGFALS, IGFBP1, IGFBP2, IGFBP3, IGFBP4, IGFBP5, IGFBP6, IGFBP7, IGFBPL1, IGFL1, IGFL2, IGFL3, IGFL4, IGFLR1, IGFN1, IGHA1, IGHA2, IGHD, IGHD3-10, IGHD3-3, IGHD3-9,
IGHD6-13, IGHD6-19, IGHE, IGHJ1, IGHJ2, IGHJ3, IGHJ4, IGHMBP2, IGKV1-6, IGLC1, IGLC7, IGLJ1, IGLJ3, IGLJ5, IGLJ6, IGLL5, IGLV2-11, IGLV3-16, IGLV5-37, IGSF10, IGSF11, IGSF21, IGSF23, IGSF3, IGSF6,
IGSF8, IGSF9, IGSF9B, IHH, IHO1, IK, IKBIP, IKBKB, IKBKE, IKBKG, IKZF1, IKZF2, IKZF3, IKZF4, IKZF5, IL10, IL10RA, IL10RB, IL11, IL11RA, IL12A, IL12B, IL12RB2, IL13RA1, IL15,
IL15RA, IL16, IL17B, IL17C, IL17D, IL17F, IL17RA, IL17RB, IL17RC, IL17RD, IL17RE, IL17REL, IL18BP, IL18R1, IL19, IL1B, IL1R1, IL1R2, IL1RAP, IL1RAPL2, IL1RN, IL20, IL20RA, IL21, IL21R,
IL22RA1, IL24, IL27RA, IL2RA, IL2RB, IL2RG, IL3, IL31, IL31RA, IL32, IL34, IL36G, IL36R, IL36RN, IL40, IL4I1, IL4R, IL5, IL5RA, IL6, IL6R, IL6ST, IL7, IL7R, IL9R,
ILDR1, ILDR2, ILF2, ILF3, ILK, ILKAP, ILRUN, IMMP1L, IMMP2L, IMMT, IMP3, IMP4, IMPA1, IMPA2, IMPACT, IMPDH1, IMPDH2, IMPG1, INA, INAFM1, INAFM2, INAVA, INCA1, INCENP, INF2,
ING1, ING2, ING3, ING4, ING5, INHA, INHBA, INHBB, INHBE, INIP, INKA1, INKA2, INMT, INO80, INO80B, INO80B-WBP1, INO80C, INO80D, INO80E, INPP1, INPP4A, INPP4B, INPP5A, INPP5B, INPP5D,
INPP5E, INPP5F, INPP5J, INPP5K, INPPL1, INS, INS-IGF2, INSC, INSIG1, INSIG2, INSL4, INSM1, INSM2, INSR, INSRR, INSYN1, INSYN2A, INSYN2B, INTS1, INTS10, INTS11, INTS12, INTS13, INTS14, INTS15,
INTS2, INTS3, INTS4, INTS5, INTS6, INTS8, INTS9, INTU, INVS, IP6K1, IP6K2, IPCEF1, IPMK, IPO11, IPO13, IPO4, IPO5, IPO7, IPO8, IPPK, IQANK1, IQCB1, IQCC, IQCE, IQCF2
